Organism: Homo sapiens
Source: miEAA, GO Annotations indirect mature

microRNAs (1):
hsa-miR-26b-5p

microRNA set: zinc ion sequestering activity (GO:0140486)
